mitotic metaphase plate congression (GO:0007080)
Danio rerio, FishEnrichr library GO Biological Process 2018

Set type: genes annotated to a Gene Ontology biological process

Genes (11):
birc5b, ccnb1, cdca5, cdt1, cenpe, mad1l1, ndc80, nuf2, seh1l, si:ch211-161h7, spdl1
